Bell's palsy
Rattus norvegicus, Rat Genome Database disease ontology annotations

A facial paralysis resulting from dysfunction in the cranial nerve VII (facial nerve).

Identifier: DOID:12506
Synonyms: acute idiopathic facial neuropathy; acute inflammatory facial neuropathy; Bell's (facial) palsy; Bell's Palsies; Bell palsies; Bell palsy
Parent terms: is a facial paralysis; is a syndrome; is a Herpesviridae Infections
Evidence codes: ISO sequence orthology

Genes annotated directly (1):
- Ppia (peptidylprolyl isomerase A): exacerbates, ISO PMID:32149981
